Organism: Homo sapiens
Source: Enrichr library GeDiPNet 2023
Set type: genes associated with a disease
Resource: http://gedipnet.bicnirrh.res.in/

Genes (166):
TK2, SLC5A7, BTNL2, PEX16, CHCHD10, FTSJ1, NARS2, CLCF1, SLC52A3, SLC9A7, CNKSR2, SELENON, DLG3, FRMPD4, TNFSF11, ACSL4, CHRND, CLCN7, CHKB, SPTBN4, GAN, BAG3, PEX5, SUFU, MYPN,
POLG2, SOST, BIN1, ADA2, DPAGT1, ANKH, PEX19, CHD7, DMPK, COL6A3, MYMK, SLC18A3, COL13A1, GJA1, TUBB6, CRLF1, COL6A2, ANO5, PEX26, SNX10, PAK3, MUSK, MGME1, LRP5, RPS6KA3,
NEB, SLC25A4, COL12A1, DES, DNM2, GFPT1, FKRP, TGFB1, ARHGEF6, ZC4H2, DMD, SLC52A2, SYP, BMS1, STEEP1, EYA1, KLHL40, ZNF81, TPM2, PEX1, PEX6, ZNF711, LMOD3, SCN4A, IQSEC2,
PEX12, MED12, POMT1, TRPV4, TSPAN7, UPF3B, MEGF10, TPM3, ALG13, MYH7, COLQ, MTMR14, DCTN1, LRP4, ADSS1, MECP2, RAB39B, SLC39A14, RYR1, AGTR2, NF2, MTMR2, DNA2, CHRNB1, PLXND1,
MTM1, PEX14, PEX3, IL1RAPL1, LARGE1, LAMB2, GSN, SQSTM1, PTCHD1, LAMA2, ASAH1, SIX1, TTN, PABPN1, PEX13, HLA-DRB1, MID2, AMER1, FRG1, ZNF41, KY, PTDSS1, SPEG, PEX2, GNE,
RAPSN, PDGFB, LRP12, DLL4, REV3L, TRIM32, ALG14, CLCN4, COL4A1, CHRNE, AK9, SGCD, POMT2, GDI1, HOXB1, COL6A1, SEMA3E, SH3TC2, SALL4, ALG2, NOD2, GMPPB, GJC2, CHRNA1, POLG,
SMARCB1, USP27X, TCIRG1, AGRN, ACTA1, PEX10, ACADS, SIX5, PEX11B, ARX, UBA1, DOK7, PYROXD1, HCFC1, USP9X, POMC

Gene set: Facial Paralysis
